Alx-5407
Homo sapiens, Probes & Drugs

Targets (8):
- CYP2C9 (cytochrome P450 family 2 subfamily C member 9): biochemical pActivity 5.6
- SLC6A5 (solute carrier family 6 member 5): cellular pActivity 5.75
- ALDH1A1 (aldehyde dehydrogenase 1 family member A1): biochemical pActivity 4.35
- SLC6A9 (solute carrier family 6 member 9): inhibitor; biochemical pActivity 8.8; cellular pActivity 8.52
- MAPT (microtubule associated protein tau): biochemical pActivity 4.9
- GALR1 (galanin receptor 1): cellular pActivity 8.52
- CYP2D6 (cytochrome P450 family 2 subfamily D member 6 (gene/pseudogene)): biochemical pActivity 4.5
- CYP2C19 (cytochrome P450 family 2 subfamily C member 19): biochemical pActivity 5.2
